Disease: colorectal adenocarcinoma
Species: Rattus norvegicus
Database: Alliance of Genome Resources disease annotations
Description: A colorectal carcinoma that derives from epithelial cells of glandular origin.
Identifier: DOID:0050861
Synonyms: ADENOCARCINOMA OF THE LARGE INTESTINE
Parent terms: is a colorectal carcinoma; is a adenocarcinoma
Child terms with annotated genes: rectum adenocarcinoma (6); colon adenocarcinoma (59)
Evidence codes: IDA direct assay; IEA electronic annotation; IEP expression pattern

Associated genes (70):
- Abcb1a (ATP binding cassette subfamily B member 1A): implicated via orthology, IEA based on ABCB1 (Hsa)
- Abcb1b (ATP-binding cassette, sub-family B member 1B): implicated, IDA PMID:16619498 | implicated via orthology, IEA based on ABCB1 (Hsa)
- Arpc2 (actin related protein 2/3 complex, subunit 2): marker via orthology, IEA based on ARPC2 (Hsa)
- Bcl2l1 (Bcl2-like 1): marker via orthology, IEA based on BCL2L1 (Hsa)
- Bcl2l2 (Bcl2-like 2): marker via orthology, IEA based on BCL2L2 (Hsa)
- Birc7 (baculoviral IAP repeat-containing 7): marker via orthology, IEA based on BIRC7 (Hsa)
- Borcs5 (BLOC-1 related complex subunit 5): implicated via orthology, IEA based on BORCS5 (Hsa)
- Braf (B-Raf proto-oncogene, serine/threonine kinase): implicated via orthology, IEA based on BRAF (Hsa)
- Brd8 (bromodomain containing 8): marker, IEP PMID:19787264
- Ca12 (carbonic anhydrase 12): marker via orthology, IEA based on CA12 (Hsa)
- Ccdc17 (coiled-coil domain containing 17): implicated via orthology, IEA based on CCDC17 (Hsa)
- Cd44 (CD44 molecule): implicated via orthology, IEA based on CD44 (Hsa)
- Cyp24a1 (cytochrome P450, family 24, subfamily a, polypeptide 1): implicated via orthology, IEA based on CYP24A1 (Hsa)
- Cyp4f1 (cytochrome P450, family 4, subfamily f, polypeptide 1): implicated via orthology, IEA based on CYP4F8 (Hsa)
- Cyp4f37 (cytochrome P450, family 4, subfamily f, polypeptide 37): implicated via orthology, IEA based on CYP4F8 (Hsa)
- Cyp4f5 (cytochrome P450, family 4, subfamily f, polypeptide 5): implicated via orthology, IEA based on CYP4F8 (Hsa)
- Cyp4f6 (cytochrome P450, family 4, subfamily f, polypeptide 6): implicated via orthology, IEA based on CYP4F8 (Hsa)
- Dnmt3b (DNA methyltransferase 3 beta): implicated via orthology, IEA based on DNMT3B (Hsa)
- Dok3 (docking protein 3): implicated via orthology, IEA based on DOK3 (Hsa)
- Emx2 (empty spiracles homeobox 2): marker via orthology, IEA based on EMX2 (Hsa)
- Erbb3 (erb-b2 receptor tyrosine kinase 3): marker via orthology, IEA based on ERBB3 (Hsa)
- Ercc6 (ERCC excision repair 6, chromatin remodeling factor): marker via orthology, IEA based on ERCC6 (Hsa)
- Ezh2 (enhancer of zeste 2 polycomb repressive complex 2 subunit): implicated via orthology, IEA based on EZH2 (Hsa)
- Fam151a (family with sequence similarity 151, member A): implicated via orthology, IEA based on FAM151A (Hsa)
- Fgfr2 (fibroblast growth factor receptor 2): implicated via orthology, IEA based on FGFR2 (Hsa)
- Flt3 (Fms related receptor tyrosine kinase 3): implicated via orthology, IEA based on FLT3 (Hsa)
- Fos (Fos proto-oncogene, AP-1 transcription factor subunit): marker via orthology, IEA based on FOS (Hsa)
- Gata6 (GATA binding protein 6): implicated via orthology, IEA based on GATA6 (Hsa)
- Gjb3 (gap junction protein, beta 3): implicated via orthology, IEA based on GJB3 (Hsa)
- Gpx4 (glutathione peroxidase 4): implicated via orthology, IEA based on GPX4 (Hsa)
- Gsk3b (glycogen synthase kinase 3 beta): marker via orthology, IEA based on GSK3B (Hsa)
- Gstm1 (glutathione S-transferase mu 1): implicated via orthology, IEA based on GSTM1 (Hsa)
- Gstm2 (glutathione S-transferase mu 2): implicated via orthology, IEA based on GSTM1 (Hsa)
- Gstt1 (glutathione S-transferase theta 1): implicated via orthology, IEA based on GSTT1 (Hsa)
- Hpca (hippocalcin): marker via orthology, IEA based on HPCA (Hsa)
- Ier2 (immediate early response 2): marker via orthology, IEA based on IER2 (Hsa)
- Il16 (interleukin 16): implicated via orthology, IEA based on IL16 (Hsa)
- Jun (Jun proto-oncogene, AP-1 transcription factor subunit): marker via orthology, IEA based on JUN (Hsa)
- Junb (JunB proto-oncogene, AP-1 transcription factor subunit): marker via orthology, IEA based on JUNB (Hsa)
- Kcnh1 (potassium voltage-gated channel subfamily H member 1): implicated via orthology, IEA based on KCNH1 (Hsa)
- Kdr (kinase insert domain receptor): implicated via orthology, IEA based on KDR (Hsa)
- Kmt2b (lysine methyltransferase 2B): implicated via orthology, IEA based on KMT2B (Hsa)
- Mapk1 (mitogen activated protein kinase 1): implicated via orthology, IEA based on MAPK1 (Hsa)
- Mapk3 (mitogen activated protein kinase 3): implicated via orthology, IEA based on MAPK3 (Hsa)
- Mapk8 (mitogen-activated protein kinase 8): marker via orthology, IEA based on MAPK8 (Hsa)
- Mir31 (microRNA 31): marker via orthology, IEA based on MIR31 (Hsa)
- Myd88 (MYD88, innate immune signal transduction adaptor): marker via orthology, IEA based on MYD88 (Hsa)
- Ncoa2 (nuclear receptor coactivator 2): marker via orthology, IEA based on NCOA2 (Hsa)
- Nod2 (nucleotide-binding oligomerization domain containing 2): implicated via orthology, IEA based on NOD2 (Hsa)
- Pcsk4 (proprotein convertase subtilisin/kexin type 4): implicated via orthology, IEA based on PCSK4 (Hsa)
- Rab24 (RAB24, member RAS oncogene family): implicated via orthology, IEA based on RAB24 (Hsa)
- Raf1 (Raf-1 proto-oncogene, serine/threonine kinase): marker via orthology, IEA based on RAF1 (Hsa)
- Rgs5 (regulator of G-protein signaling 5): implicated via orthology, IEA based on RGS5 (Hsa)
- Rictor (RPTOR independent companion of MTOR, complex 2): marker via orthology, IEA based on RICTOR (Hsa)
- Rnaset2 (ribonuclease T2): implicated via orthology, IEA based on RNASET2 (Hsa)
- Rnaset2-ps1 (ribonuclease T2, pseudogene 1): implicated via orthology, IEA based on RNASET2 (Hsa)
- Rsph1 (radial spoke head component 1): implicated via orthology, IEA based on RSPH1 (Hsa)
- Runx1 (RUNX family transcription factor 1): marker via orthology, IEA based on RUNX1 (Hsa)
- Slc7a5 (solute carrier family 7 member 5): marker via orthology, IEA based on SLC7A5 (Hsa)
- Smarcb1 (SWI/SNF related BAF chromatin remodeling complex subunit B1): marker via orthology, IEA based on SMARCB1 (Hsa)
- Socs1 (suppressor of cytokine signaling 1): marker via orthology, IEA based on SOCS1 (Hsa)
- Stat5b (signal transducer and activator of transcription 5B): marker via orthology, IEA based on STAT5B (Hsa) | implicated via orthology, IEA based on STAT5B (Hsa)
- Stra6 (signaling receptor and transporter of retinol STRA6): marker via orthology, IEA based on STRA6 (Hsa)
- Tp53 (tumor protein p53): marker via orthology, IEA based on TP53 (Hsa)
- Tp73 (tumor protein p73): marker via orthology, IEA based on TP73 (Hsa)
- Tpst1 (tyrosylprotein sulfotransferase 1): implicated via orthology, IEA based on TPST1 (Hsa)
- Tyms (thymidylate synthetase): marker, IEP PMID:10226549
- Utp23 (UTP23, small subunit processome component): implicated via orthology, IEA based on UTP23 (Hsa)
- Xrcc1 (X-ray repair cross complementing 1): implicated via orthology, IEA based on XRCC1 (Hsa)
- Yme1l1 (YME1-like 1 ATPase): implicated via orthology, IEA based on YME1 (Sce)

Further genes annotated to more specific terms (49):
- Abhd5 (abhydrolase domain containing 5, lysophosphatidic acid acyltransferase)
- Anxa7 (annexin A7)
- Apc (APC regulator of WNT signaling pathway)
- Bax (BCL2 associated X, apoptosis regulator)
- Bax-ps2 (BCL2-associated X protein, pseudogene 2)
- Bcl2 (BCL2, apoptosis regulator)
- Chd4 (chromodomain helicase DNA binding protein 4)
- Csf1r (colony stimulating factor 1 receptor)
- Ctnnb1 (catenin beta 1)
- Daxx (death-domain associated protein)
- Eef2 (eukaryotic translation elongation factor 2)
- Fech (ferrochelatase)
- Fosl1 (FOS like 1, AP-1 transcription factor subunit)
- Fosl2 (FOS like 2, AP-1 transcription factor subunit)
- Foxa1 (forkhead box A1)
- Gata1 (GATA binding protein 1)
- Gstk1 (glutathione S-transferase kappa 1)
- Gsto1 (glutathione S-transferase omega 1)
- Gstp1 (glutathione S-transferase pi 1)
- Hmgb1 (high mobility group box 1)
- Jak2 (Janus kinase 2)
- Kdm6a (lysine demethylase 6A)
- Lox (lysyl oxidase)
- Map2k7 (mitogen activated protein kinase kinase 7)
- Mgmt (O-6-methylguanine-DNA methyltransferase)
- Mir155 (microRNA 155)
- Mmp2 (matrix metallopeptidase 2)
- Mmp9 (matrix metallopeptidase 9)
- Nos2 (nitric oxide synthase 2)
- Pcsk5 (proprotein convertase subtilisin/kexin type 5)
- Pfas (phosphoribosylformylglycinamidine synthase)
- Pik3ca (phosphatidylinositol-4,5-bisphosphate 3-kinase, catalytic subunit alpha)
- Pik3r3 (phosphoinositide-3-kinase regulatory subunit 3)
- Rac1 (Rac family small GTPase 1)
- Slc22a18 (solute carrier family 22, member 18)
- Smc2 (structural maintenance of chromosomes 2)
- Src (SRC proto-oncogene, non-receptor tyrosine kinase)
- Srsf4 (serine and arginine rich splicing factor 4)
- Srsf5 (serine and arginine rich splicing factor 5)
- Srsf6 (serine and arginine rich splicing factor 6)
- Stat1 (signal transducer and activator of transcription 1)
- Stat3 (signal transducer and activator of transcription 3)
- Stat4 (signal transducer and activator of transcription 4)
- Stat5a (signal transducer and activator of transcription 5A)
- Stat6 (signal transducer and activator of transcription 6)
- Tet2 (tet methylcytosine dioxygenase 2)
- Tgfb1 (transforming growth factor, beta 1)
- Ubr5 (ubiquitin protein ligase E3 component n-recognin 5)
- Vegfc (vascular endothelial growth factor C)
